Junb (jun B proto-oncogene, AP-1 transcription factor subunit)
Mus musculus, TransmiR v3, ChIP-seq

Level 1: binding at a predicted promoter (322):
mmu-let-7a-2, mmu-let-7e, mmu-mir-100, mmu-mir-101a, mmu-mir-101b, mmu-mir-101c, mmu-mir-103-2, mmu-mir-1191b, mmu-mir-12178, mmu-mir-12180, mmu-mir-12181, mmu-mir-12183, mmu-mir-12188, mmu-mir-12190, mmu-mir-12191, mmu-mir-12192, mmu-mir-12194, mmu-mir-12195, mmu-mir-12196, mmu-mir-12197, mmu-mir-12198, mmu-mir-12201, mmu-mir-12205, mmu-mir-1231, mmu-mir-125a,
mmu-mir-125b-1, mmu-mir-125b-2, mmu-mir-1271, mmu-mir-128-2, mmu-mir-129-1, mmu-mir-129b, mmu-mir-130c, mmu-mir-132, mmu-mir-139, mmu-mir-142a, mmu-mir-142b, mmu-mir-151, mmu-mir-15a, mmu-mir-16-1, mmu-mir-187, mmu-mir-188, mmu-mir-1902, mmu-mir-1907, mmu-mir-1927, mmu-mir-1934, mmu-mir-1941, mmu-mir-1942, mmu-mir-1945, mmu-mir-1949, mmu-mir-1954,
mmu-mir-1962, mmu-mir-1963, mmu-mir-1968, mmu-mir-196a-1, mmu-mir-1970b, mmu-mir-1970c, mmu-mir-199a-2, mmu-mir-212, mmu-mir-214, mmu-mir-22, mmu-mir-23a, mmu-mir-24-2, mmu-mir-27a, mmu-mir-2861, mmu-mir-28a, mmu-mir-297a-2, mmu-mir-297a-3, mmu-mir-297a-4, mmu-mir-297b, mmu-mir-297c, mmu-mir-29b-2, mmu-mir-29c, mmu-mir-3074-2, mmu-mir-3081, mmu-mir-3084-1,
mmu-mir-3086, mmu-mir-3087, mmu-mir-3089, mmu-mir-3093, mmu-mir-3097, mmu-mir-30c-1, mmu-mir-30d, mmu-mir-30e, mmu-mir-3100, mmu-mir-326, mmu-mir-330, mmu-mir-331, mmu-mir-338, mmu-mir-342, mmu-mir-343, mmu-mir-345, mmu-mir-3473e, mmu-mir-3473g, mmu-mir-34b, mmu-mir-34c, mmu-mir-350, mmu-mir-3547, mmu-mir-362, mmu-mir-378a, mmu-mir-383,
mmu-mir-3960, mmu-mir-449a, mmu-mir-449b, mmu-mir-449c, mmu-mir-455, mmu-mir-466a, mmu-mir-466b-1, mmu-mir-466b-2, mmu-mir-466b-3, mmu-mir-466b-4, mmu-mir-466b-5, mmu-mir-466b-6, mmu-mir-466b-7, mmu-mir-466b-8, mmu-mir-466c-1, mmu-mir-466c-2, mmu-mir-466c-3, mmu-mir-466d, mmu-mir-466e, mmu-mir-466f-1, mmu-mir-466f-2, mmu-mir-466f-3, mmu-mir-466f-4, mmu-mir-466g, mmu-mir-466h,
mmu-mir-466j, mmu-mir-466l, mmu-mir-466m, mmu-mir-466n, mmu-mir-466o, mmu-mir-466p, mmu-mir-467a-1, mmu-mir-467a-10, mmu-mir-467a-2, mmu-mir-467a-3, mmu-mir-467a-4, mmu-mir-467a-5, mmu-mir-467a-6, mmu-mir-467a-7, mmu-mir-467a-8, mmu-mir-467a-9, mmu-mir-467b, mmu-mir-467c, mmu-mir-467d, mmu-mir-467e, mmu-mir-484, mmu-mir-486a, mmu-mir-500, mmu-mir-501, mmu-mir-5046,
mmu-mir-5101, mmu-mir-5103, mmu-mir-5104, mmu-mir-5104b, mmu-mir-5106, mmu-mir-5107, mmu-mir-5113, mmu-mir-5119, mmu-mir-5129, mmu-mir-5130, mmu-mir-5131, mmu-mir-5135, mmu-mir-532, mmu-mir-5617, mmu-mir-5620, mmu-mir-5623, mmu-mir-5624, mmu-mir-5625, mmu-mir-6236, mmu-mir-6347, mmu-mir-6353, mmu-mir-6361, mmu-mir-6362, mmu-mir-6374, mmu-mir-6376,
mmu-mir-6386, mmu-mir-6387, mmu-mir-6391, mmu-mir-6397, mmu-mir-6398, mmu-mir-6399, mmu-mir-6406, mmu-mir-6416, mmu-mir-6417, mmu-mir-6546, mmu-mir-669a-1, mmu-mir-669a-10, mmu-mir-669a-11, mmu-mir-669a-12, mmu-mir-669a-2, mmu-mir-669a-3, mmu-mir-669a-4, mmu-mir-669a-5, mmu-mir-669a-6, mmu-mir-669a-7, mmu-mir-669a-8, mmu-mir-669a-9, mmu-mir-669b, mmu-mir-669c, mmu-mir-669d,
mmu-mir-669d-2, mmu-mir-669e, mmu-mir-669f, mmu-mir-669g, mmu-mir-669h, mmu-mir-669i, mmu-mir-669j, mmu-mir-669k, mmu-mir-669l, mmu-mir-669m-1, mmu-mir-669m-2, mmu-mir-669o, mmu-mir-669p-1, mmu-mir-669p-2, mmu-mir-671, mmu-mir-680-1, mmu-mir-680-3, mmu-mir-6896, mmu-mir-6897, mmu-mir-6907, mmu-mir-6909, mmu-mir-6911, mmu-mir-6914, mmu-mir-6915, mmu-mir-6919,
mmu-mir-692-1, mmu-mir-6920, mmu-mir-6921, mmu-mir-6922, mmu-mir-6926, mmu-mir-6927, mmu-mir-6928, mmu-mir-6931, mmu-mir-6932, mmu-mir-6933, mmu-mir-6951, mmu-mir-6953, mmu-mir-6956, mmu-mir-6957, mmu-mir-6961, mmu-mir-6973a, mmu-mir-6974, mmu-mir-6976, mmu-mir-6977, mmu-mir-698, mmu-mir-6980, mmu-mir-6981, mmu-mir-6982, mmu-mir-6994, mmu-mir-6995,
mmu-mir-6996, mmu-mir-6997, mmu-mir-6999, mmu-mir-7001, mmu-mir-7009, mmu-mir-7011, mmu-mir-7012, mmu-mir-7022, mmu-mir-7023, mmu-mir-7028, mmu-mir-7030, mmu-mir-7031, mmu-mir-7032, mmu-mir-7036a, mmu-mir-7038, mmu-mir-7041, mmu-mir-7046, mmu-mir-7047, mmu-mir-7054, mmu-mir-7056, mmu-mir-7059, mmu-mir-706, mmu-mir-7063, mmu-mir-707, mmu-mir-7074,
mmu-mir-7077, mmu-mir-7078, mmu-mir-7079, mmu-mir-7081, mmu-mir-7084, mmu-mir-7086, mmu-mir-7087, mmu-mir-709, mmu-mir-7118, mmu-mir-7119, mmu-mir-7212, mmu-mir-7220, mmu-mir-7226, mmu-mir-7233, mmu-mir-7235, mmu-mir-7237, mmu-mir-760, mmu-mir-7651, mmu-mir-7653, mmu-mir-7656, mmu-mir-7657, mmu-mir-7659, mmu-mir-7663, mmu-mir-7665, mmu-mir-7666,
mmu-mir-7667, mmu-mir-7671, mmu-mir-7673, mmu-mir-7678, mmu-mir-7681, mmu-mir-7685, mmu-mir-7687, mmu-mir-7688, mmu-mir-7a-1, mmu-mir-7b, mmu-mir-8095, mmu-mir-8096, mmu-mir-8102, mmu-mir-8107, mmu-mir-8113, mmu-mir-8115, mmu-mir-8119, mmu-mir-8120, mmu-mir-877, mmu-mir-9-1, mmu-mir-9769, mmu-mir-99b

Level 2: binding at a promoter supported by high-throughput data (52):
mmu-mir-1b mmu-mir-702 mmu-mir-29b-1 mmu-mir-761 mmu-mir-223 mmu-mir-146b mmu-mir-7017 mmu-mir-6541 mmu-mir-6990 mmu-mir-7042 mmu-mir-7050 mmu-mir-3075 mmu-mir-7048 mmu-mir-6900 mmu-mir-33 mmu-mir-1938 mmu-mir-6371 mmu-mir-1956 mmu-mir-711 mmu-mir-199a-1 mmu-mir-6903 mmu-mir-6418 mmu-mir-664 mmu-mir-874 mmu-mir-3088
mmu-mir-5615-2 mmu-mir-6949 mmu-mir-5124a mmu-mir-6983 mmu-mir-29a mmu-mir-1929 mmu-mir-3109 mmu-mir-1948 mmu-mir-1943 mmu-mir-21a mmu-mir-7058 mmu-mir-1249 mmu-mir-5616 mmu-mir-193a mmu-mir-8098 mmu-mir-7014 mmu-mir-7683 mmu-mir-146a mmu-mir-5619 mmu-mir-1192 mmu-mir-6917 mmu-mir-155 mmu-mir-219b mmu-mir-7676-2 mmu-mir-6963
mmu-mir-26b mmu-mir-6978
